microRNA set: Gpr124
Species: Mus musculus
Database: miEAA, miRTarBase mature

microRNAs (1):
mmu-miR-124-3p
